Organism: Homo sapiens
Source: miEAA, GO Annotations mature

microRNAs (20):
hsa-miR-126-3p, hsa-miR-129-5p, hsa-miR-132-5p, hsa-miR-133b, hsa-miR-152-3p, hsa-miR-15b-5p, hsa-miR-193a-5p, hsa-miR-20b-5p, hsa-miR-24-3p, hsa-miR-29c-5p, hsa-miR-30b-5p, hsa-miR-30e-5p, hsa-miR-329-3p, hsa-miR-34a-3p, hsa-miR-424-5p, hsa-miR-487b-3p, hsa-miR-492, hsa-miR-495-3p, hsa-miR-503-5p, hsa-miR-98-5p

microRNA set: negative regulation of vascular endothelial cell proliferation (GO:1905563)
